Organism: Homo sapiens
Source: Harmonizome dataset GDSC Cell Line Gene Expression Profiles
Set type: cell line
Association: gene-cell line associations by differential expression of gene across cell lines
Measurement: gene expression by microarray

High expression (93):
SLC25A12 BMPR1A PDGFRL LMO4 PIK3R3 GMFB DLX2 PTN ATP2B1 PCM1 MSX2 RAP2C ACTC1 AQR CCDC68 EGFL6 ID3 SNTG1 UBA1 COPG2IT1 HAT1 PAPSS2 MEST ZNF556 SMAD6
RHOBTB1 RGS11 MTUS1 SPRY1 STAG1 CPA2 GPX7 ATF7IP WDR7 PRPS2 TAF7L ANKRD13C-DT SNX7 TMEM35A PDGFD THBS4 DDX3X DYNC1I2 CASP5 DGKI KIFAP3 IDE MCCC2 COPG2 MAT1A
FGL1 ALDH6A1 PRDX2 ZNF606 HEY1 NEK9 STAG2 MPDZ TRPM3 CTCF DGCR11 PDS5B NAP1L2 BMP4 ACTN3 NFU1 ID4 WIF1 CADM4 ARHGDIG ARID5B CDK16 RAD51B TXNRD3 SH3BGR
ATP9A IVD GLT8D2 GCAT SAGE1 ABHD14A DENND1A SERTAD2 GUCY1B2 PRND ZNF45 GALT TAL1 ZNF232 TLE2 ELAC1 ECEL1 MAT2A

Low expression (195):
KRTAP4-7, JAK1, IGL, KRT84, HAMP, ART1, PNLIPRP2, KRT35, MOG, CHML, APCS, EPHB1, PODNL1, SLAMF1, FURIN, INPP5F, CDK17, IGLJ3, SSX3, IL2RB, HIVEP2, AZGP1, DAB2, VIPR2, CTAGE1,
HLA-DQB2, TREM1, HHLA1, H2BC12, A2M, UGCG, MEGF6, KCTD12, HBE1, SLC1A6, PRSS22, NR3C1, CYLC1, RGS7, ZNF549, MED13L, NPBWR2, SCAND2P, MAGEA3, MLF1, MTRF1L, ST3GAL1, MLH1, PART1, DUSP4,
PTPRJ, AFF1, ARHGAP24, EPHA5, ZNF225, ARHGAP26, CXCL8, CHRNA1, USP12, CHN2, KCNJ5, GRM3, ATXN3L, CETN1, PTK2B, ADAMTS9, CASQ1, KRT38, ST3GAL6, LOC400655, HTR2C, CD96, SHC1, CYTH1, DRD5,
CUTC, FCER1A, KLK7, ACSL6, SCG3, PNMT, SIGLEC7, ETS1, IFNA10, TINAGL1, HAPLN1, PTGS2, MED26, HOXA5, CA4, TMPRSS6, CDH4, AKR1D1, NLGN4X, NR0B1, MOGAT2, TFAM, SCRG1, PDZD7, PRDM12,
RPE65, GYS2, SELPLG, UGT2B4, MAN2A1, CTSE, CIITA, RAB40A, PPP3CA, IHH, PTGER3, PECAM1, TTI1, DENND3, IL24, RAPGEF5, KIR2DL1, EPM2AIP1, CDX2, PGC, PNPLA4, AQP6, BNC2, SPN, PAGE1,
SLC24A2, KRT33A, PPBPP2, VSNL1, PTPRR, ENTPD2, CBLN1, TRPC4, IFNA14, TRH, CXCL12, PTPRC, PDZK1IP1, MGAT5, PIEZO2, SEMA3D, STAT4, PCDHB1, SLC39A8, LORICRIN, NR4A3, KSR1, EMCN, H2BC12L, MSMO1,
ADCY8, VPS33A, CD2, SERP1, ZNF471, COL21A1, NPY4R, FOXP1, PARP6, OTUD7B, EVI2A, ERG, TNFSF15, NGB, PADI1, F9, SLC16A8, GALNT7, CHRM2, LILRA5, NRIP2, GPR25, NTSR1, ANOS1, ASIC3,
FUT3, BEAN1, ADH6, IRF4, PAMR1, CLCN1, FGF6, ASCL3, KCNJ2, ANKH, BNC1, STMN4, POU6F2, PDK4, GJA4, RAPGEF3, PTPRG, GNG13, GRM1, PROZ

Gene list: MFE-296
